# Abnormality Of The Metacarpal Bones

Organism: Homo sapiens
Source: Harmonizome dataset DisGeNET Gene-Disease Associations
Set type: disease
Association: gene-disease associations curated from genetic association studies
Measurement: genetic association by data aggregation from genome-wide association and other genetic association studies

An abnormality of the metacarpal bones. (Human Phenotype Ontology, HP_0001163)

Genes (39):
TBX5, TONSL, TBX3, STXBP1, RBPJ, DLL4, LMBR1, SIL1, MKKS, SLC26A2, ESCO2, GABBR2, CDKL5, ARHGAP31, BHLHA9, RECQL4, SLC25A24, APC, SH3PXD2B, NTNG1, AKT1, PTEN, FLNA, CLCN7, DOCK6,
PTDSS1, SMOC1, FGFR3, ABCC9, MECP2, INPP5K, RUNX2, EOGT, DHCR7, FLNB, FOXG1, SMARCA2, NOTCH1, LRP4

Link: https://www.disgenet.org/browser/0/1/0/C4021785
